Organism: Mus musculus (genes given as human orthologs)
Source: Harmonizome dataset WikiPathways Pathways 2014
Set type: pathway

Genes (183):
ITGAE, THBS3, BCAR1, VEGFD, SRC, ITGA11, CAPN1, PAK1, LAMA3, PIK3R4, GSK3B, MAPK4, PIK3R2, RAC2, EGFR, COL11A1, COL5A2, COL4A1, COL4A6, TNXB, COL3A1, ACTB, LAMB1, PAK2, PDGFRB,
ROCK1, PGF, ITGA5, PIK3CG, ITGB2, CAV1, MAP2K2, PARVB, SHC1, ITGB3, SRMS, ITGAM, CCND3, MYLK, ILK, LAMC1, ITGAV, COL6A2, PDGFA, MAP2K5, LAMA2, PIP5K1C, PDGFD, PIK3CA, PXN,
PDGFC, COL1A2, BAD, VEGFA, LAMC2, PIK3R1, ITGAL, ARHGAP5, COL2A1, RELN, COL1A1, RAF1, THBS1, ELK1, VEGFC, PDPK1, ITGB7, ITGAX, PAK4, TNK2, CCND2, PAK5, ITGB6, TESK2, MAP2K3,
COL11A2, FGR, VWF, THBS4, CAV2, FN1, MYL6, CCND1, ZYX, TNN, COL5A1, AKT3, RAC3, MAP2K1, LAMA5, RAPGEF1, ITGB4, ROCK2, CRK, STYK1, BIRC3, ACTG1, BIRC2, BRAF, LAMB3,
MET, VAV1, MAPK8, RAC1, COL5A3, COL4A4, VEGFB, PTEN, THBS2, VCL, ERBB2, PELO, AKT2, AKT1, BLK, FYN, FARP2, IGF1, PTK2, COL4A2, RHOA, PTK6, VASP, PPP1R12A, BCL2,
PDGFB, PAK6, ITGB5, ITGAD, LAMC3, MAPK1, TLN1, CAV3, PIK3CD, PAK3, VTN, ACTN1, TNR, PIK3R5, MYLK2, HGF, ITGB8, MAP2K6, CHAD, SPP1, ITGA2, FLNA, ITGA9, LAMA4, CRKL,
SHC3, FLT1, PDGFRA, ARAF, TNC, MAPK12, ITGA2B, ITGA3, EGF, ITGA10, ITGA7, MAPK9, ITGB1, TNK1, JUN, MAPK6, ITGA6, HCK, DOCK1, SOS1, LAMB2, GRB2, PIK3CB, MAPK7, RHOB,
DIAPH1, RAP1A, ITGA8, IBSP, ITGA4, RAP1B, TXK, LAMA1

Gene list: Focal Adhesion(Mus musculus)
Link: http://www.wikipathways.org/instance/WP85_r82887
